Organism: Mus musculus
Source: MSigDB 2026.2.Mm, GO biological process

Members (148):
Ada, Adam17, Adam8, Akt1, Anxa1, Arg2, Aurkb, Axl, Bak1, Bax, Bbc3, Bcl10, Bcl2a1a, Bcl2l11, Birc7, Blm, Bmp4, Casp3, Casp7, Casp8, Casp9, Ccl19, Ccl21a, Ccl21b, Ccl5,
Ccr5, Ccr7, Cd24a, Cd27, Cd274, Cd3g, Cd44, Cd47, Cd74, Cdkn2a, Colgalt2, Crkl, Cxcl12, Cxcr2, Cyrib, Dffa, Dnaja3, Dock8, Ebf4, Efna1, Fadd, Fas, Fasl, Fcer1g, Fcgr2b,
Fcmr, Fnip1, Foxp1, Gas6, Ghsr, Gimap8, Gli3, Gpam, Hcar2, Hcls1, Hif1a, Hsh2d, Ido1, Ifng, Il10, Il18, Il2, Il21, Il2ra, Il3, Il6, Il7r, Irs2, Itgam, Itpkb,
Jak3, Kdelr1, Kitl, Lgals3, Lipa, Lmbr1l, Lyn, Mef2c, Mertk, Mif, Mir106a, Mir106b, Mir17, Mir18, Mir18b, Mir19a, Mir19b-1, Mir19b-2, Mir20a, Mir20b, Mir363, Mir92-1, Mir92-2, Mir93, Myc,
Nfkbid, Nfkbiz, Noc2l, Nod2, Nr4a3, Ormdl3, P2rx7, Pdcd7, Perp, Pik3cb, Pik3cd, Pip, Pkn1, Plekho2, Pnp, Prelid1, Prkcq, Prkd2, Ptcra, Pten, Rag1, Rapgef2, Ripk1, Ripk3, Rorc,
Rps6, Selenos, Serpinb9, Siglec1, Sirt1, Siva1, Slc39a10, Slc46a2, Slc7a11, St3gal1, St6gal1, Stat5a, Sval2, Tgfb2, Tnfrsf21, Tnfrsf4, Tnfsf4, Traf3ip2, Trp53, Tsc22d3, Vhl, Wnt5a, Zc3h8

Gene set: GOBP_LEUKOCYTE_APOPTOTIC_PROCESS
leukocyte apoptotic process
Exact source: GO:0071887
